Organism: Schizosaccharomyces pombe
Source: PomBase single-locus phenotype annotations (part 2 of 7)

Genes whose perturbation gives this phenotype, continued:
- cut1: cut1-21 (amino_acid_mutation, Not assayed or wild type, cell growth assay) PMID:22645648; cut1-206 (amino_acid_mutation, Not assayed or wild type, cell growth assay) PMID:35320724; cut1delta (deletion, microscopy) PMID:20473289; 3 more
- cut11 (spindle pole body docking protein Cut11): cut11-6 (amino_acid_mutation, Not assayed or wild type, cell growth assay) PMID:33109728; cut11-1 (amino_acid_mutation, Not assayed or wild type, microscopy) PMID:19487457; cut11-1 (amino_acid_mutation, Not assayed or wild type, cell growth assay) PMID:33109728; 5 more
- cut12: cut12delta (deletion, microscopy) PMID:20473289; cut12delta (deletion, microscopy) PMID:23697806; cut12delta (deletion, cell growth assay) PMID:12618370; 4 more
- cut14: cut14-G655E (amino_acid_mutation, Not assayed or wild type, cell growth assay) PMID:31072933; cut14-G655E (amino_acid_mutation, Not assayed or wild type, cell growth assay) PMID:30914423; cut14-L617P (amino_acid_mutation, Not assayed or wild type, cell growth assay) PMID:30914423; 12 more
- cut15: cut15delta (deletion, microscopy) PMID:20473289; cut15delta (deletion, microscopy) PMID:23697806
- cut2: cut2(81-207) (partial_amino_acid_deletion, Overexpression, cell growth assay) PMID:16483313; cut2-ddm (amino_acid_mutation, Overexpression, cell growth assay) PMID:9312055; cut2+ (wild_type, Overexpression, cell growth assay) PMID:17178839; 8 more
- cut20: cut20::ura4+ (disruption, Not assayed or wild type, cell growth assay) PMID:10082519; cut20delta (deletion, microscopy) PMID:20473289; cut20delta (deletion, microscopy) PMID:23697806
- cut23: cut23delta (deletion, microscopy) PMID:20473289; cut23delta (deletion, microscopy) PMID:23697806
- cut3: cut3::ura4+ (disruption, Null, cell growth assay) PMID:7957061; cut3-T19A (amino_acid_mutation, Overexpression, cell growth assay) PMID:10485849; cut3-T19A,T86A (amino_acid_mutation, Not assayed or wild type, cell growth assay) PMID:10485849; 11 more
- cut4: cut4delta (deletion, microscopy) PMID:20473289; cut4delta (deletion, microscopy) PMID:23697806; cut4delta (deletion, cell growth assay) PMID:12618370; 1 more
- cut6: cut6delta (deletion, microscopy) PMID:20473289; cut6delta (deletion, microscopy) PMID:23697806; cut6::ura4+ (disruption, Null, cell growth assay) PMID:8769419
- cut7: cut7-24 (amino_acid_mutation, Not assayed or wild type, microscopy) PMID:19686686; cut7-22 (amino_acid_mutation, Not assayed or wild type, cell growth assay) PMID:30463883; cut7-21 (amino_acid_mutation, Not assayed or wild type, cell growth assay) PMID:30463883; 8 more
- cut8: cut8delta (deletion, microscopy) PMID:20473289; cut8delta (deletion, cell growth assay) PMID:11084332
- cut9: cut9-41 (amino_acid_mutation, Not assayed or wild type, cell growth assay) PMID:15466421; cut9-T98 (unknown, Not assayed or wild type, cell growth assay) PMID:7798319; cut9-665 (amino_acid_mutation, Not assayed or wild type, cell growth assay) PMID:7798319; 2 more
- cwf10: cwf10delta (deletion, microscopy) PMID:20473289; cwf10delta (deletion, microscopy) PMID:23697806; cwf10-2-135delta (partial_amino_acid_deletion, Not assayed or wild type, cell growth assay) PMID:24014766
- cwf15 (protein Cwf15): cwf15delta (deletion, microscopy) PMID:20473289; cwf15delta (deletion, microscopy) PMID:23697806
- cwf2: cwf2delta (deletion, microscopy) PMID:20473289; cwf2delta (deletion, microscopy) PMID:23697806; cwf2delta (deletion, cell growth assay) PMID:10409726
- cwf20: cwf20delta (deletion, microscopy) PMID:23697806
- cwf22: cwf22delta (deletion, microscopy) PMID:20473289; cwf22delta (deletion, microscopy) PMID:23697806
- cwf23 (DNAJ domain protein Cwf23): cwf23delta (deletion, microscopy) PMID:20473289; cwf23delta (deletion, microscopy) PMID:23697806
- cwf24: cwf24delta (deletion, microscopy) PMID:20473289; cwf24delta (deletion, microscopy) PMID:23697806
- cwf25: cwf25+ (wild_type, Overexpression, cell growth assay) PMID:21340088; cwf25delta (deletion, microscopy) PMID:20473289; cwf25delta (deletion, microscopy) PMID:23697806
- cwf26: cwf26delta (deletion, microscopy) PMID:20473289; cwf26delta (deletion, microscopy) PMID:23697806
- cwf28 (splicing factor Cwf28): cwf28delta (deletion, microscopy) PMID:20473289; cwf28delta (deletion, microscopy) PMID:23697806
- cwf3: cwf3delta (deletion, microscopy) PMID:20473289; cwf3delta (deletion, microscopy) PMID:23697806; cwf3delta (deletion, cell growth assay) PMID:10409726
- cwf4 (protein Cwf4): cwf4delta (deletion, microscopy) PMID:20473289; cwf4delta (deletion, microscopy) PMID:23697806; cwf4delta (deletion, cell growth assay) PMID:10409726
- cwf5: cwf5delta (deletion, microscopy) PMID:20473289; cwf5delta (deletion, microscopy) PMID:23697806
- cwf7: cwf7delta (deletion, microscopy) PMID:20473289; cwf7delta (deletion, microscopy) PMID:23697806
- cwg2: cwg2delta (deletion, microscopy) PMID:20473289; cwg2delta (deletion, microscopy) PMID:23697806; cwg2delta (deletion, cell growth assay) PMID:9781874
- cwp1: cwp1delta (deletion, microscopy) PMID:20473289; cwp1delta (deletion, microscopy) PMID:23697806
- cxr1 (splicing factor Cxr1): cxr1+ (wild_type, Overexpression, cell growth assay) PMID:21340088
- cyc1: cyc1delta (deletion, microscopy) PMID:20473289; cyc1delta (deletion, microscopy) PMID:23697806
- cym1: cym1delta (deletion, microscopy) PMID:20473289; cym1delta (deletion, microscopy) PMID:23697806
- cys11: cys11delta (deletion, cell growth assay) PMID:14981292
- dbp10: dbp10delta (deletion, microscopy) PMID:20473289; dbp10delta (deletion, microscopy) PMID:23697806
- dbp2 (DEAD-box ATP-dependent RNA helicase DBP2): dbp2delta (deletion, microscopy) PMID:20473289; dbp2delta (deletion, microscopy) PMID:23697806
- dbp5: dbp5delta (deletion, microscopy) PMID:20473289; dbp5delta (deletion, microscopy) PMID:23697806
- dbp6: dbp6delta (deletion, microscopy) PMID:20473289; dbp6delta (deletion, microscopy) PMID:23697806
- dbp8: dbp8delta (deletion, microscopy) PMID:20473289; dbp8delta (deletion, microscopy) PMID:23697806
- dbp9: dbp9delta (deletion, microscopy) PMID:20473289; dbp9delta (deletion, microscopy) PMID:23697806
- dcp1: dcp1delta (deletion, microscopy) PMID:20473289; dcp1delta (deletion, microscopy) PMID:23697806; dcp1delta (deletion, cell growth assay) PMID:15671491; 2 more
- dcp2: dcp2delta (deletion, microscopy) PMID:20473289; dcp2delta (deletion, microscopy) PMID:23697806
- dcr2: dcr2+ (wild_type, Overexpression, cell growth assay) PMID:21340088
- ddr48: ddr48delta (deletion, microscopy) PMID:23697806
- ddx27: ddx27delta (deletion, microscopy) PMID:20473289; ddx27delta (deletion, microscopy) PMID:23697806
- dea2 (adenine deaminase Dea2): dea2delta (deletion, microscopy) PMID:20473289; dea2delta (deletion, microscopy) PMID:23697806
- deb1: deb1+ (wild_type, Overexpression, cell growth assay) PMID:21340088; deb1delta (deletion, microscopy) PMID:20473289; deb1delta (deletion, microscopy) PMID:23697806; 1 more
- dfg10 (steroid dehydrogenase): dfg10delta (deletion, microscopy) PMID:20473289; dfg10delta (deletion, microscopy) PMID:23697806
- dfp1: him1-Del12 (partial_amino_acid_deletion, Not assayed or wild type, cell growth assay) PMID:11402029; him1-motif-M-mut (amino_acid_mutation, Knockdown, cell growth assay) PMID:11402029; him1-Del2 (partial_amino_acid_deletion, Not assayed or wild type, cell growth assay) PMID:11402029; 14 more
- dfr1: dfr1delta (deletion, microscopy) PMID:20473289; dfr1delta (deletion, microscopy) PMID:23697806
- dhp1: dhp1deltaC787-991 (partial_amino_acid_deletion, Not assayed or wild type, cell growth assay) PMID:11238999; dhp1delta (deletion, microscopy) PMID:20473289; dhp1delta (deletion, microscopy) PMID:23697806; 2 more
- dhx37: dhx37delta (deletion, microscopy) PMID:20473289; dhx37delta (deletion, microscopy) PMID:23697806
- dia4 (serine--tRNA (Ser) ligase): dia4delta (deletion, microscopy) PMID:23697806
- dim1: dim1delta (deletion, microscopy) PMID:20473289; dim1delta (deletion, microscopy) PMID:23697806; dim1-35 (amino_acid_mutation, Not assayed or wild type, microscopy) PMID:9182666
- dip2: dip2delta (deletion, microscopy) PMID:20473289; dip2delta (deletion, microscopy) PMID:23697806
- dis1: dis1delta (deletion, cell growth assay) PMID:10398680; dis1delta (deletion, cell growth assay) PMID:7628693; dis1-deltaKpnBam (partial_amino_acid_deletion, Overexpression, cell growth assay) PMID:9078390; 5 more
- dis2: dis2-T316A (amino_acid_mutation, Overexpression, cell growth assay) PMID:7957097; dis2-T316A (amino_acid_mutation, Overexpression, cell growth assay) PMID:8978689; dis2-11 (amino_acid_mutation, Not assayed or wild type, cell growth assay) PMID:3409871; 2 more
- dis3 (3'-5' exoribonuclease subunit Dis3): dis3delta (deletion, microscopy) PMID:20473289; dis3delta (deletion, microscopy) PMID:23697806; dis3-54 (amino_acid_mutation, Not assayed or wild type, cell growth assay) PMID:1944266
- dld1: dld1delta (deletion, microscopy) PMID:20473289; dld1delta (deletion, microscopy) PMID:23697806; dld1delta (deletion, cell growth assay) PMID:9366254
- dlp1: dlp1delta (deletion, cell growth assay) PMID:16262699; dlp1delta (deletion, cell growth assay) PMID:37156397; dlp1delta (deletion, cell growth assay) PMID:24911838
- dma1: dma1+ (wild_type, Overexpression, cell growth assay) PMID:29742018; dma1+ (wild_type, Overexpression, cell growth assay) PMID:24055157
- dna2: dna2::ura4+ (disruption, Null, cell growth assay) PMID:10880469; dna2-C1 (amino_acid_mutation, Not assayed or wild type, cell growth assay) PMID:10880469; dna2-L1097S (amino_acid_mutation, Not assayed or wild type, cell growth assay) PMID:27729451; 4 more
- dpb2: dpb2delta (deletion, microscopy) PMID:20473289; dpb2delta (deletion, microscopy) PMID:23697806; dpb2delta (deletion, cell growth assay) PMID:12925774; 1 more
- dpm1: dpm1delta (deletion, microscopy) PMID:20473289; dpm1delta (deletion, microscopy) PMID:23697806; dpm1delta (deletion, cell growth assay) PMID:9223280
- dpm2: dpm2delta (deletion, microscopy) PMID:20473289; dpm2delta (deletion, microscopy) PMID:23697806
- dpm3: dpm3delta (deletion, microscopy) PMID:20473289; dpm3delta (deletion, microscopy) PMID:23697806
- dps1: dps1delta (deletion, cell growth assay) PMID:9133618; dps1delta (deletion, cell growth assay) PMID:16262699; dps1delta (deletion, cell growth assay) PMID:37156397; 1 more
- drc1: drc1+ (wild_type, Overexpression, cell growth assay) PMID:11937031; drc1-T111A (amino_acid_mutation, Not assayed or wild type, cell growth assay) PMID:21593208; drc1delta (deletion, microscopy) PMID:20473289; 2 more
- drp1: drp1delta (deletion, microscopy) PMID:20473289; drp1delta (deletion, microscopy) PMID:23697806; drp1delta (deletion, cell growth assay) PMID:25269894
- dss1: dss1delta (deletion, microscopy) PMID:23697806
- dut1: dut1delta (deletion, microscopy) PMID:20473289; dut1delta (deletion, microscopy) PMID:23697806
- dys1: dys1delta (deletion, microscopy) PMID:20473289; dys1delta (deletion, microscopy) PMID:23697806
- ebp2: ebp2delta (deletion, microscopy) PMID:20473289; ebp2delta (deletion, microscopy) PMID:23697806
- ecm33: ecm33delta (deletion, cell growth assay) PMID:24454826
- efg1: efg1delta (deletion, microscopy) PMID:20473289; efg1delta (deletion, microscopy) PMID:23697806
- ekc1: ekc1-163 (unknown, Not assayed or wild type, cell growth assay) PMID:12773390
- elo2: elo2+ (wild_type, Knockdown, cell growth assay) PMID:30975915; elo2-H161A (amino_acid_mutation, Not assayed or wild type, cell growth assay) PMID:30975915; elo2delta (deletion, cell growth assay) PMID:30975915
- ema19: ema19delta (deletion, cell growth assay) PMID:20519959
- end4: end4delta (deletion, microscopy) PMID:20473289; end4delta (deletion, microscopy) PMID:23697806
- enp1: enp1delta (deletion, microscopy) PMID:20473289; enp1delta (deletion, microscopy) PMID:23697806
- enp2: enp2delta (deletion, microscopy) PMID:20473289; enp2delta (deletion, microscopy) PMID:23697806
- ent1: ent1delta (deletion, microscopy) PMID:20473289; ent1delta (deletion, microscopy) PMID:23697806
- epl1: epl1delta (deletion, microscopy) PMID:20473289; epl1delta (deletion, microscopy) PMID:23697806; epl1-FLEx-DCt (other, Not assayed or wild type, cell growth assay) PMID:37550452
- erb1: erb1delta (deletion, microscopy) PMID:20473289; erb1delta (deletion, microscopy) PMID:23697806
- erf1: erf1-R189A (amino_acid_mutation, Not assayed or wild type, cell growth assay) PMID:19417105; erf1delta (deletion, microscopy) PMID:20473289; erf1delta (deletion, microscopy) PMID:23697806
- erg1: erg1delta (deletion, microscopy) PMID:20473289; erg1delta (deletion, microscopy) PMID:23697806
- erg10: erg10delta (deletion, microscopy) PMID:20473289; erg10delta (deletion, microscopy) PMID:23697806
- erg11: erg11delta (deletion, microscopy) PMID:20473289; erg11delta (deletion, microscopy) PMID:23697806
- erg12: erg12delta (deletion, microscopy) PMID:20473289; erg12delta (deletion, microscopy) PMID:23697806
- erg24: erg24delta (deletion, microscopy) PMID:20473289; erg24delta (deletion, microscopy) PMID:23697806
- erg25: erg25delta (deletion, microscopy) PMID:20473289; erg25delta (deletion, microscopy) PMID:23697806
- erg26: erg26delta (deletion, microscopy) PMID:20473289; erg26delta (deletion, microscopy) PMID:23697806
- erg27: erg27delta (deletion, microscopy) PMID:20473289; erg27delta (deletion, microscopy) PMID:23697806
- erg6: erg6delta (deletion, microscopy) PMID:20473289; erg6delta (deletion, microscopy) PMID:23697806
- erg7: erg7delta (deletion, microscopy) PMID:20473289; erg7delta (deletion, microscopy) PMID:23697806
- erg8: erg8delta (deletion, microscopy) PMID:20473289; erg8delta (deletion, microscopy) PMID:23697806
- erg9: erg9delta (deletion, microscopy) PMID:20473289; erg9delta (deletion, microscopy) PMID:23697806
- ero12: ero12delta (deletion, microscopy) PMID:20473289; ero12delta (deletion, microscopy) PMID:23697806
- erv1: erv1delta (deletion, microscopy) PMID:20473289; erv1delta (deletion, microscopy) PMID:23697806
- erv25: erv25delta (deletion, microscopy) PMID:20473289; erv25delta (deletion, microscopy) PMID:23697806
- esf1: esf1delta (deletion, microscopy) PMID:20473289; esf1delta (deletion, microscopy) PMID:23697806
- esf2: esf2delta (deletion, microscopy) PMID:20473289; esf2delta (deletion, microscopy) PMID:23697806
- eso1: eso1delta (deletion, microscopy) PMID:20473289; eso1delta (deletion, microscopy) PMID:23697806; eso1delta (deletion, cell growth assay) PMID:28343969; 5 more
- etd1: etd1-1 (unknown, Not assayed or wild type, cell growth assay) PMID:7845361; etd1delta (deletion, microscopy) PMID:20473289; etd1delta (deletion, microscopy) PMID:23697806
- etp1: etp1delta (deletion, microscopy) PMID:20473289; etp1delta (deletion, microscopy) PMID:23697806
- exg2: exg2+ (wild_type, Overexpression, cell growth assay) PMID:20852022
- exo5: exo5-D207A (amino_acid_mutation, Overexpression, cell growth assay) PMID:31563844; exo5+ (wild_type, Overexpression, cell growth assay) PMID:31563844
- exo70: exo70delta (deletion, cell growth assay) PMID:21652630
- exo8 (exocyst complex subunit Exo84): exo8delta (deletion, microscopy) PMID:20473289; exo8delta (deletion, microscopy) PMID:23697806
- faf1: faf1delta (deletion, microscopy) PMID:20473289; faf1delta (deletion, microscopy) PMID:23697806
- fan1: fan1+ (wild_type, Overexpression, cell growth assay) PMID:21340088
- fap7: fap7delta (deletion, microscopy) PMID:20473289; fap7delta (deletion, microscopy) PMID:23697806
- fas2: fas2delta (deletion, microscopy) PMID:20473289; fas2delta (deletion, microscopy) PMID:23697806; fas2delta (deletion, cell growth assay) PMID:8769419; 3 more
- fba1: fba1delta (deletion, microscopy) PMID:20473289; fba1delta (deletion, microscopy) PMID:23697806
- fcf2: fcf2delta (deletion, microscopy) PMID:20473289; fcf2delta (deletion, microscopy) PMID:23697806
- fcp1: fcp1delta (deletion, microscopy) PMID:20473289; fcp1delta (deletion, microscopy) PMID:23697806; fcp1delta (deletion, cell growth assay) PMID:11839823
- fes1: fes1delta (deletion, microscopy) PMID:20473289; fes1delta (deletion, microscopy) PMID:23697806
- fet5: fet5delta (deletion, microscopy) PMID:20473289; fet5delta (deletion, microscopy) PMID:23697806
- fft3 (protein Fft3): fft3delta (deletion, cell growth assay) PMID:18422602; fft3+ (wild_type, Overexpression, cell growth assay) PMID:21340088
- fib1: fib1+ (wild_type, Overexpression, cell growth assay) PMID:8972853
- fil1: fil1+ (wild_type, Overexpression, cell growth assay) PMID:21340088
- fim1: fim1+ (wild_type, Overexpression, cell growth assay) PMID:11694585; fim1-A2 (partial_amino_acid_deletion, Overexpression, cell growth assay) PMID:11694585; fim1-A12 (partial_amino_acid_deletion, Overexpression, cell growth assay) PMID:11694585
- fin1: fin1+ (wild_type, Overexpression, cell growth assay) PMID:9490640; fin1-deltaC-term-PEST (partial_amino_acid_deletion, Not assayed or wild type, cell growth assay) PMID:9490640
- fkh2: fkh2+ (wild_type, Overexpression, cell growth assay) PMID:15509866; fkh2+ (wild_type, Overexpression, cell growth assay) PMID:25908789
- fmn1: fmn1delta (deletion, microscopy) PMID:20473289; fmn1delta (deletion, microscopy) PMID:23697806
- fol1 (dihydropteroate synthase): fol1delta (deletion, microscopy) PMID:20473289; fol1delta (deletion, microscopy) PMID:23697806
- fol2: fol2delta (deletion, microscopy) PMID:20473289; fol2delta (deletion, microscopy) PMID:23697806
- fol3: fol3delta (deletion, microscopy) PMID:20473289; fol3delta (deletion, microscopy) PMID:23697806
- for3: for3delta (deletion, cell growth assay) PMID:21652630; for3delta (deletion, cell growth assay) PMID:22137473
- fps1: fps1delta (deletion, microscopy) PMID:20473289; fps1delta (deletion, microscopy) PMID:23697806; fps1delta (deletion, cell growth assay) PMID:17596513
- frs1: frs1delta (deletion, microscopy) PMID:20473289; frs1delta (deletion, microscopy) PMID:23697806
- frs2: frs2delta (deletion, microscopy) PMID:20473289; frs2delta (deletion, microscopy) PMID:23697806
- fta1: fta1delta (deletion, microscopy) PMID:20473289; fta1delta (deletion, microscopy) PMID:23697806; fta1delta (deletion, cell growth assay) PMID:19758558
- fta2: fta2delta (deletion, microscopy) PMID:20473289; fta2delta (deletion, microscopy) PMID:23697806; fta2delta (deletion, cell growth assay) PMID:16855021
- fta3 (CENP-H-like protein Fta3): fta3delta (deletion, microscopy) PMID:20473289; fta3delta (deletion, microscopy) PMID:23697806
- fta4: fta4delta (deletion, microscopy) PMID:20473289; fta4delta (deletion, microscopy) PMID:23697806
- fta7: fta7delta (deletion, microscopy) PMID:20473289; fta7delta (deletion, microscopy) PMID:23697806
- fxn1: fxn1delta (deletion, microscopy) PMID:20473289; fxn1delta (deletion, microscopy) PMID:23697806
- fyu1: fyu1delta (deletion, microscopy) PMID:20473289; fyu1delta (deletion, microscopy) PMID:23697806
- fzo1: fzo1+ (wild_type, Knockdown, cell growth assay) PMID:30658998
- gaa1: gaa1delta (deletion, microscopy) PMID:20473289; gaa1delta (deletion, microscopy) PMID:23697806
- gab1: gab1delta (deletion, microscopy) PMID:20473289; gab1delta (deletion, microscopy) PMID:23697806
- gar1: gar1delta (deletion, microscopy) PMID:20473289; gar1delta (deletion, microscopy) PMID:23697806
- gas1: gas1delta (deletion, microscopy) PMID:20473289; gas1delta (deletion, microscopy) PMID:23697806; gas1delta (deletion, cell growth assay) PMID:21124977
- gbs1 (glucosidase II beta subunit Gbs1): gbs1delta (deletion, cell growth assay) PMID:15797925
- gcn2: gcn2delta (deletion, microscopy) PMID:20473289; gcn2delta (deletion, microscopy) PMID:23697806
- gcs1: gcs1delta (deletion, cell growth assay) PMID:27005325
- gcv3: gcv3delta (deletion, microscopy) PMID:20473289; gcv3delta (deletion, microscopy) PMID:23697806
- gdi1: gdi1delta (deletion, microscopy) PMID:20473289; gdi1delta (deletion, microscopy) PMID:23697806
- gea1: gea1delta (deletion, microscopy) PMID:20473289; gea1delta (deletion, microscopy) PMID:23697806
- gem8: gem8+ (wild_type, Knockdown, cell growth assay) PMID:33754639; gem8delta (deletion, microscopy) PMID:20473289; gem8delta (deletion, microscopy) PMID:23697806
- gfa1: gfa1delta (deletion, microscopy) PMID:20473289; gfa1delta (deletion, microscopy) PMID:23697806
- ggc1: ggc1delta (deletion, microscopy) PMID:20473289; ggc1delta (deletion, microscopy) PMID:23697806
- ggt1: ggt1delta (deletion, microscopy) PMID:20473289; ggt1delta (deletion, microscopy) PMID:23697806
- ghs2: ghs2(171-636) (partial_amino_acid_deletion, Not assayed or wild type, cell growth assay) PMID:42786154; ghs2-E414A (amino_acid_mutation, Not assayed or wild type, cell growth assay) PMID:42786154; sbg1N-ghs2C (fusion_or_chimera, Not assayed or wild type, cell growth assay) PMID:42786154; 7 more
- git7: git7delta (deletion, microscopy) PMID:20473289; git7delta (deletion, microscopy) PMID:23697806; git7delta (deletion, cell growth assay) PMID:12456004
- gle1: gle1delta (deletion, microscopy) PMID:20473289; gle1delta (deletion, microscopy) PMID:23697806; gle1delta (deletion, cell growth assay) PMID:18758733; 1 more
- gln1: gln1delta (deletion, microscopy) PMID:20473289; gln1delta (deletion, microscopy) PMID:23697806
- glo3: glo3delta (deletion, microscopy) PMID:20473289; glo3delta (deletion, microscopy) PMID:23697806
- gls1: gls1delta (deletion, microscopy) PMID:20473289; gls1delta (deletion, microscopy) PMID:23697806
- gna1: gna1delta (deletion, microscopy) PMID:20473289; gna1delta (deletion, microscopy) PMID:23697806
- gnd1: gnd1delta (deletion, microscopy) PMID:20473289; gnd1delta (deletion, microscopy) PMID:23697806
- gon7 (EKC/KEOPS complex subunit Gon7): gon7delta (deletion, cell growth assay) PMID:25552606
- gpi1 (phosphatidylinositol N-acetylglucosaminyltransferase): gpi1delta (deletion, microscopy) PMID:20473289; gpi1delta (deletion, microscopy) PMID:23697806
- gpi10: gpi10delta (deletion, microscopy) PMID:20473289; gpi10delta (deletion, microscopy) PMID:23697806
- gpi12 (pig-L family GPI synthesis protein): gpi12delta (deletion, microscopy) PMID:20473289; gpi12delta (deletion, microscopy) PMID:23697806
- gpi13: gpi13delta (deletion, microscopy) PMID:20473289; gpi13delta (deletion, microscopy) PMID:23697806
- gpi14: gpi14delta (deletion, microscopy) PMID:20473289; gpi14delta (deletion, microscopy) PMID:23697806
- gpi15: gpi15delta (deletion, microscopy) PMID:20473289; gpi15delta (deletion, microscopy) PMID:23697806
- gpi16: gpi16delta (deletion, microscopy) PMID:20473289; gpi16delta (deletion, microscopy) PMID:23697806
- gpi17: gpi17delta (deletion, microscopy) PMID:20473289; gpi17delta (deletion, microscopy) PMID:23697806
- gpi18: gpi18delta (deletion, microscopy) PMID:20473289; gpi18delta (deletion, microscopy) PMID:23697806
- gpi2: gpi2delta (deletion, microscopy) PMID:20473289; gpi2delta (deletion, microscopy) PMID:23697806
- gpi3: gpi3delta (deletion, microscopy) PMID:20473289; gpi3delta (deletion, microscopy) PMID:23697806
- gpi8: gpi8+ (wild_type, Knockdown, cell growth assay) PMID:11124699; gpi8delta (deletion, microscopy) PMID:20473289; gpi8delta (deletion, microscopy) PMID:23697806; 1 more
- gpm1: gpm1delta (deletion, microscopy) PMID:20473289; gpm1delta (deletion, microscopy) PMID:23697806
- gpn2: gpn2delta (deletion, microscopy) PMID:20473289; gpn2delta (deletion, microscopy) PMID:23697806
- gpt2: alg7delta (deletion, microscopy) PMID:20473289; alg7delta (deletion, microscopy) PMID:23697806; alg7delta (deletion, cell growth assay) PMID:9455919
- grc3: grc3delta (deletion, microscopy) PMID:20473289; grc3delta (deletion, microscopy) PMID:23697806
- grs1: grs1delta (deletion, microscopy) PMID:20473289; grs1delta (deletion, microscopy) PMID:23697806
- grx4: grx4delta (deletion, microscopy) PMID:20473289; grx4delta (deletion, microscopy) PMID:23697806; grx4delta (deletion, cell growth assay) PMID:15796926
- grx5: grx5delta (deletion, cell growth assay) PMID:20085751
- gsa1: gsa1delta (deletion, cell growth assay) PMID:27005325; gsa1delta (deletion, cell growth assay) PMID:12734194
- gsf1: gsf1+ (wild_type, Overexpression, cell growth assay) PMID:21340088
- gta1: gta1delta (deletion, microscopy) PMID:20473289; gta1delta (deletion, microscopy) PMID:23697806
- gta2: gta2delta (deletion, microscopy) PMID:20473289; gta2delta (deletion, microscopy) PMID:23697806
- gta3: gta3delta (deletion, microscopy) PMID:20473289; gta3delta (deletion, microscopy) PMID:23697806
- gtb1: gtb1delta (deletion, microscopy) PMID:20473289; gtb1delta (deletion, microscopy) PMID:23697806; gtb1-F4A (amino_acid_mutation, Not assayed or wild type, cell growth assay) PMID:18418055; 3 more
- gtr1: gtr1delta (deletion, microscopy) PMID:23697806
- gtr2: gtr2delta (deletion, microscopy) PMID:20473289; gtr2delta (deletion, microscopy) PMID:23697806
- gua1: gua1delta (deletion, microscopy) PMID:20473289; gua1delta (deletion, microscopy) PMID:23697806
- gua2: gua2delta (deletion, microscopy) PMID:20473289; gua2delta (deletion, microscopy) PMID:23697806
- guk1: guk1delta (deletion, microscopy) PMID:20473289; guk1delta (deletion, microscopy) PMID:23697806
- gup1: gup1delta (deletion, microscopy) PMID:20473289; gup1delta (deletion, microscopy) PMID:23697806
- gus1: gus1delta (deletion, microscopy) PMID:20473289; gus1delta (deletion, microscopy) PMID:23697806
- gwt1 (glucosaminyl-phosphotidylinositol O-acyltransferase): gwt1delta (deletion, microscopy) PMID:20473289; gwt1delta (deletion, microscopy) PMID:23697806
- hal4: hal4delta (deletion, cell growth assay) PMID:15821139
- has1: has1delta (deletion, microscopy) PMID:20473289; has1delta (deletion, microscopy) PMID:23697806
- hca4: hca4delta (deletion, microscopy) PMID:20473289; hca4delta (deletion, microscopy) PMID:23697806
- hcn1: hcn1delta (deletion, microscopy) PMID:20473289; hcn1delta (deletion, microscopy) PMID:23697806
- hcs1: hcs1delta (deletion, microscopy) PMID:20473289; hcs1delta (deletion, microscopy) PMID:23697806
- hem1: hem1delta (deletion, microscopy) PMID:20473289; hem1delta (deletion, microscopy) PMID:23697806; hem1delta (deletion, cell growth assay) PMID:25733668; 2 more
- hem13: hem13delta (deletion, microscopy) PMID:20473289; hem13delta (deletion, microscopy) PMID:23697806
- hem15: hem15delta (deletion, microscopy) PMID:20473289; hem15delta (deletion, microscopy) PMID:23697806
- hem4: hem4delta (deletion, microscopy) PMID:20473289; hem4delta (deletion, microscopy) PMID:23697806
- hhp1 (serine/threonine protein kinase (CK1 family) Hhp1): hhp1delta (deletion, cell growth assay) PMID:25552606
- hip1: hip1delta (deletion, cell growth assay) PMID:33511417
- hip3: hip3delta (deletion, cell growth assay) PMID:33511417
- hmg1: hmg1-1 (partial_amino_acid_deletion, Not assayed or wild type, cell growth assay) PMID:19486165; hmg1-1 (partial_amino_acid_deletion, Not assayed or wild type, cell growth assay) PMID:23145048; hmg1delta (deletion, microscopy) PMID:20473289; 2 more
- hmt2: hmt2delta (deletion, cell growth assay) PMID:27005325
- hom2: hom2delta (deletion, microscopy) PMID:20473289; hom2delta (deletion, microscopy) PMID:23697806
- hom3: hom3delta (deletion, microscopy) PMID:20473289; hom3delta (deletion, microscopy) PMID:23697806
- hrf1: yif1delta (deletion, microscopy) PMID:20473289; yif1delta (deletion, microscopy) PMID:23697806
- hri1: hri1+ (wild_type, Overexpression, cell growth assay) PMID:21340088
- hrp1: hrp1+ (wild_type, Overexpression, cell growth assay) PMID:21340088
- hrq1: hrq1delta (deletion, microscopy) PMID:20473289; hrq1delta (deletion, microscopy) PMID:23697806
- hrs1: hrs1delta (deletion, microscopy) PMID:20473289; hrs1delta (deletion, microscopy) PMID:23697806
- hsf1: hsf1delta (deletion, microscopy) PMID:20473289; hsf1delta (deletion, microscopy) PMID:23697806; hsf1delta (deletion, cell growth assay) PMID:8423799
- hsk1 (Dbf4(Dfp1)-dependent protein kinase Hsk1): hsk1-D216N (amino_acid_mutation, Not assayed or wild type, cell growth assay) PMID:9705352; hsk1-1312 (amino_acid_mutation, Not assayed or wild type, cell growth assay) PMID:11027263; hsk1-T291E (amino_acid_mutation, Not assayed or wild type, cell growth assay) PMID:9705352; 9 more
- hsp10: hsp10delta (deletion, microscopy) PMID:20473289; hsp10delta (deletion, microscopy) PMID:23697806
- hsp78: hsp78delta (deletion, microscopy) PMID:20473289; hsp78delta (deletion, microscopy) PMID:23697806

Phenotype: inviable vegetative cell population
A cell population phenotype in which all cells in the population are inviable in the vegetative growth phase of the life cycle.
Identifier: FYPO:0002061
Synonyms: inviable cell population during vegetative growth; lethal in vegetative cell population
Parent terms: is a inviable cell population
